# Acetylcholine Receptor Signaling Pathway (GO:0095500)

Organism: Homo sapiens
Source: Enrichr library GO Biological Process 2026
Set type: genes annotated to a Gene Ontology biological process
Resource: http://www.geneontology.org/

Genes (38):
- AGRN (agrin)
- CDK5R1 (cyclin dependent kinase 5 regulatory subunit 1)
- CHRM1 (cholinergic receptor muscarinic 1)
- CHRM2 (cholinergic receptor muscarinic 2)
- CHRM3 (cholinergic receptor muscarinic 3)
- CHRM4 (cholinergic receptor muscarinic 4)
- CHRM5 (cholinergic receptor muscarinic 5)
- CHRNA1 (cholinergic receptor nicotinic alpha 1 subunit)
- CHRNA10 (cholinergic receptor nicotinic alpha 10 subunit)
- CHRNA2 (cholinergic receptor nicotinic alpha 2 subunit)
- CHRNA3 (cholinergic receptor nicotinic alpha 3 subunit)
- CHRNA4 (cholinergic receptor nicotinic alpha 4 subunit)
- CHRNA5 (cholinergic receptor nicotinic alpha 5 subunit)
- CHRNA6 (cholinergic receptor nicotinic alpha 6 subunit)
- CHRNA7 (cholinergic receptor nicotinic alpha 7 subunit)
- CHRNA9 (cholinergic receptor nicotinic alpha 9 subunit)
- CHRNB1 (cholinergic receptor nicotinic beta 1 subunit)
- CHRNB2 (cholinergic receptor nicotinic beta 2 subunit)
- CHRNB3 (cholinergic receptor nicotinic beta 3 subunit)
- CHRNB4 (cholinergic receptor nicotinic beta 4 subunit)
- CHRND (cholinergic receptor nicotinic delta subunit)
- CHRNE (cholinergic receptor nicotinic epsilon subunit)
- CHRNG (cholinergic receptor nicotinic gamma subunit)
- GNA11 (G protein subunit alpha 11)
- GNAQ (G protein subunit alpha q)
- GNB1 (G protein subunit beta 1)
- GRK2 (G protein-coupled receptor kinase 2)
- LY6E (lymphocyte antigen 6 family member E)
- LY6G6D (lymphocyte antigen 6 family member G6D)
- LY6H (lymphocyte antigen 6 family member H)
- LY6S (lymphocyte antigen 6 family member S)
- LYNX1 (Ly6/neurotoxin 1)
- LYPD1 (LY6/PLAUR domain containing 1)
- PLCB1 (phospholipase C beta 1)
- PSCA (prostate stem cell antigen)
- RGS10 (regulator of G protein signaling 10)
- RGS8 (regulator of G protein signaling 8)
- SLURP2 (secreted LY6/PLAUR domain containing 2)
